Organism: Homo sapiens
Source: miEAA, miRWalk GO mature

microRNAs (30):
hsa-miR-182-5p, hsa-miR-21-5p, hsa-miR-192-5p, hsa-miR-421, hsa-miR-18a-3p, hsa-miR-27a-3p, hsa-miR-19b-3p, hsa-miR-196a-5p, hsa-miR-148a-3p, hsa-miR-181a-5p, hsa-miR-101-3p, hsa-miR-766-3p, hsa-miR-92a-3p, hsa-miR-155-5p, hsa-miR-130b-3p, hsa-miR-186-5p, hsa-miR-375-3p, hsa-miR-100-5p, hsa-miR-484, hsa-miR-346, hsa-let-7d-5p, hsa-miR-24-3p, hsa-miR-335-5p, hsa-miR-23b-3p, hsa-miR-340-5p,
hsa-let-7b-5p, hsa-miR-128-3p, hsa-miR-99a-5p, hsa-miR-215-5p, hsa-miR-124-3p

microRNA set: GO0016628 oxidoreductase activity acting on the ch ch group of donors nad or nadp as acceptor
